# BNC1 (basonuclin zinc finger protein 1)

Organism: Homo sapiens
Source: ChEA3 tissue library, ovary
Content: genes co-expressed with the factor in samples of this tissue

Co-expressed genes (300):
SPRR2F, LHX9, ALDH1A2, CALB2, EPCIP, SCTR, NPY1R, ITLN2, ITLN1, PTPRQ, PDE8B, REEP1, MIOXP1, TLL1, GABRG1, AKIRIN1P1, MTRNR2L6, MTRNR2L11, FUCA1P1, SYT10, ARHGAP18, CRLS1, SLC20A1P2, MEDAG, RP11-379F4.1,
TNXB, SYT4, IGHV3-19, DOCK11, CPED1, KDR, ANXA8, PPM1K, HAS1, PCARE, KCNA4, CLDN15, MTRNR2L8, IGHV1-14, SBSPON, PGR, LRRN4, SERTM1, MTRNR2L1, LGALS8, SSTR4, MNDA, TBC1D2B, ADCYAP1, SLC39A8,
LAMA4, BICDL1, UPK3B, RGS4, RYR2, MBNL3, CLEC4M, AOX1, MTRNR2L4, FRAS1, GALNT9, PDGFD, SVEP1, TMSB4XP6, LONRF2, MTRNR2L10, RP11-56H16.1, TACC1, GSDME, SMPD3, RTN1, LSM1P1, RPL12P24, CYBRD1, OGN,
SLC4A4, OR6M3P, IL16, ARAP2, ABCA8, NDNF, CPE, AADACL2, TXNIP, PDGFRA, CORO2B, MTRNR2L12, SFRP1, ANXA8L1, DDI1, IFI16, PLSCR4, HBB, PDE7B, PITPNC1, CES5AP1, DIXDC1, AKT3, RAB27B, POLR2M,
DOCK5, TMEM151A, NELL2, EPB42, SLC30A4, KCNT2, PLCE1, ARHGAP44, PEX5L, PCDH17, SLC25A27, GFPT2, ADGRD1, FER, SECISBP2, RP11-386I14.3, PTGIS, HSPA12A, PCDH9, BTAF1, DSCAML1, RP11-301M17.2, CLIP4, FAM153B, CMAHP,
DSC3, HBA2, GADL1, CALCOCO1, CNGB3, STK26, TRIM67, RIC3, LXN, ILDR2, RIMKLBP2, C7, BDH2, KCTD8, RAB11FIP2, CCDC68, NTNG1, SSTR3, CDC14A, ZCCHC12, PALS2, CTXN3, EMB, SEMA3C, SNX1,
SIGLEC11, AQP9, PWWP3B, SEMA5A, RP11-885L14.1, BLTP1, RP11-287J9.1, RERG, MCTP2, RPL7P29, CACNB2, RPS29P2, PLCL2, NPHS2, CR392000.1, ZFPM2, BBS2, PARD3B, AP000857.2, FRMD4B, MTURN, PROCR, PTGDR, RP11-96K14.1, DENND4A,
ZBTB20, SH3GLB1, RP4-775C13.3, PJA2, UBXN10, DGKH, CLK1, DSE, DAB2, EIF4B, CTD-2265D6.2, FAM13C, GATA5, DPYD, HOXD9, CADPS2, BNC2, KAT2B, GIPC2, DAPK1, CNRIP1, DDX17, GABRB1, ARRDC4, EFNB3,
AKAP11, LDHAL6EP, GATA4, ATP8A1, CFAP221, KNDC1, NBR1, TMEM26, AP000769.1, PNRC2, HHIP, AC069063.1, P2RY1, BTRC, RP4-775C13.2, RAB40A, PNRC1, RP11-382N13.4, IGHVII-15-1, CCDC80, TTC14, PLA2R1, RAET1E, RP11-494K3.2, DNMBP,
PRKACB, ALOX15, DPY19L1, ATRNL1, RP11-301A5.2, CMYA5, CRYBG3, FEZ2, ZNRF2P3, PODXL, DMD, TIAM1, ZNF641, CHRDL1, TMT1A, SPRED1, TNFRSF8, CNTN1, LIFR, DYNC2H1, RP3-453I5.2, CAST, RP11-456J20.2, FGF1, SPTAN1,
MRPS36P4, FRY, RBFOX2, KBTBD11, OMD, SETX, PRXL2A, AC002366.3, DTNA, SNRPGP10, BCHE, CCNH, CAPN2, NPY5R, CERK, PRKAR1A, RNFT1P2, SUMO2P14, FYCO1, GPRASP1, RP11-272L13.2, MMP28, MACF1, DCN, NLGN4X,
ATM, PLPP1, FAM120B, SH3RF2, RALGAPA1, PROS1, ARMCX1, RPL26, PDGFC, PEG3, DOCK4, SDAD1P4, GYPC, RICTOR, SPART, SGMS2, FABP5P2, FAT4, GPRASP2, ZNF594, BEND7P1, RP4-631H13.6, CMTM4, PGGT1B, CFI
